# diabetes insipidus

Organism: Xenopus laevis
Source: Alliance of Genome Resources disease annotations
Evidence codes: IEA electronic annotation

A kidney disease that is characterized by polydipsia and polyuria with a dilute urine having a specific gravity less than 1.010, hypernatremia, and dehydration.

Associated genes (5):
- avp.L (arginine vasopressin L homeolog): implicated via orthology, IEA based on AVP (Hsa)
- avp.S (arginine vasopressin S homeolog): implicated via orthology, IEA based on AVP (Hsa)
- bglap.S (bone gamma-carboxyglutamate protein S homeolog): marker via orthology, IEA based on BGLAP (Hsa)
- gh1.L (growth hormone 1 L homeolog): marker via orthology, IEA based on GH1 (Hsa)
- gh1.S (growth hormone 1 S homeolog): marker via orthology, IEA based on GH1 (Hsa)

Further genes annotated to more specific terms (9):
aqp2.L, aqp2.S, avpr2.L, avpr2.S, avpr2c.S, cisd2.L, cisd2.S, wfs1.L, wfs1.S

Identifier: DOID:9409
Parent terms: is a pituitary gland disease; is a kidney disease
Child terms with annotated genes: central diabetes insipidus (2); Wolfram syndrome (4); nephrogenic diabetes insipidus (5)
